Gene list: hsa-miR-33a
Species: Homo sapiens
Database: Harmonizome dataset TargetScan Predicted Conserved microRNA Targets
Description: microRNA 33a. microRNAs (miRNAs) are short (20-24 nt) non-coding RNAs that are involved in post-transcriptional regulation of gene expression in multicellular organisms by affecting both the stability and translation of mRNAs. miRNAs are transcribed by RNA polymerase II as part of capped and polyadenylated primary transcripts (pri-miRNAs) that can be either protein-coding or non-coding. The primary transcript is cleaved by the Drosha ribonuclease III enzyme to produce an approximately 70-nt stem-loop precursor miRNA (pre-miRNA), which is further cleaved by the cytoplasmic Dicer ribonuclease to generate the mature miRNA and antisense miRNA star (miRNA*) products. The mature miRNA is incorporated into a RNA-induced silencing complex (RISC), which recognizes target mRNAs through imperfect base pairing with the miRNA and most commonly results in translational inhibition or destabilization of the target mRNA. The RefSeq represents the predicted microRNA stem-loop. [provided by RefSeq, Sep 2009] (NCBI Entrez Gene Database, 407039)
Link: http://www.targetscan.org/cgi-bin/targetscan/vert_70/targetscan.cgi?mirg=hsa-miR-33a
Set type: microRNA
Association: target gene-microRNA associations predicted using conserved miRNA seed sequences
Measurement: association by computational motif search

Genes (414):
SPIN4, ADCYAP1, CPT1A, SLC25A25, PALM2AKAP2, ZNF281, SPAST, TENT5C, EN2, RAP2A, ABCA1, SETD7, UBE2V2, BACH1, A1CF, ABHD2, ATP8B1, PCDH18, LY75-CD302, SLU7, ANKRD44, SIRT6, CROT, YWHAH, ZMIZ1,
CD302, CDK6, UNC79, DEPTOR, CPSF2, CD96, GLCCI1, HMGA2, NAA30, KRT85, CABP5, PIM1, CSMD1, GSE1, SLC26A7, ARID5B, LDHA, KCNMA1, NIPAL4, HADHB, SELENOT, SEC24C, PDGFD, HIPK2, SCN8A,
AKAP12, AGMAT, PHF12, GRIA3, SNX9, TTC28, SLC12A5, XBP1, BRIP1, ABHD13, EEF1A1, MRPS25, SIK1, CRTAM, SATB2, BACH2, ANO4, CDC42BPA, HIPK1, SPIN1, GAS1, BMP3, OLFM1, CAMK4, SEMA7A,
SLITRK4, SRGAP1, HAS3, ST3GAL2, VCAN, RBM33, TPM3, TM9SF3, NAA15, RASSF8, GRIK2, USP32, PDE3B, CRACDL, NTN1, SAMD4A, EPHA8, PPARA, APPBP2, DOK4, CCNYL1, NOMO3, HMGCR, NOMO2, PTGFRN,
DPY19L1, RMND5A, USP6, PIM3, SHANK2, KCNK15, AFF3, HNRNPA2B1, RIMBP2, CCNY, CDR2L, KPNA4, TCF4, ANK3, ST18, RERG, MORF4L2, EBF1, HYCC2, CDK8, ANKRD28, CSNK1D, UBAP2L, ZC3H12C, ATP1B1,
TBC1D15, MORF4L1, SNRK, NSF, CDH6, TANC2, AHCYL1, CACNA1C, CALML4, CS, FAM78A, ENC1, RECK, BTBD3, PAPOLG, SMAD7, CHN2, C10orf53, BTBD2, FGF14, NPC1, ADO, GPR135, BCL11A, CNTN4,
ETS1, UNK, SH2B3, RBPMS2, TMED5, DDX5, EPHA4, HOXC13, ADGRB3, ESRRG, ENKUR, METRNL, PFN2, SREBF1, TFCP2L1, ATXN7L1, PPP1R9A, CREB5, IQSEC2, LRRC4, NFYC, STRBP, ANKRD13A, SREK1, KIF1B,
SEC63, S1PR1, ANO8, CDK19, LUC7L3, TSPAN9, RGMA, HMGN1, NCOA7, PDGFRA, PRKAA1, ABR, MTHFD2, SLC24A4, PCDH10, MACROD2, TBC1D12, HSPA8, ZFP36L1, SEMA3A, LIMCH1, DCUN1D5, DESI1, TMEM9B, PCNX1,
REXO2, FAM120A, ABRA, VCL, GPR88, FBXO34, ROBO2, TRAF3, ERI1, ZFPM2, LHX6, SYT11, MRPL49, RAC1, TWIST1, IMPA2, DACH1, MAPRE1, PNMA2, NFE2L3, NDN, PJA2, IRS2, N4BP2, PIK3R3,
ALX4, SEL1L3, PITPNB, SHISA5, TBX15, PPP4R4, SMARCA5, LAMC1, AXL, PPT1, CEP350, ABCB5, EIF2S2, NPAT, MSRB3, HNRNPA3, MTF1, CALN1, ADRA2A, NIBAN1, ARK2N, SPP1, HS3ST4, HOXC10, GABRB2,
DKK1, MAP4K4, PLD5, EPC2, PDPK1, PANK3, SALL1, SYDE2, MBOAT2, PRICKLE2, CDK16, NUFIP2, ARK2C, NFYB, TFDP2, DAB2IP, TRAM2, STAC, FST, MRTFB, ADD1, NAALADL2, MINAR1, PLEKHA8, GABRA4,
GRHL2, ROCK1, ZNF385B, STYX, ERBIN, MAP3K3, FBXL16, TMEM200B, CTNNA1, DUSP6, YTHDF3, ADAMTS3, FGF12, CEND1, ARHGAP29, CPEB2, PIP4K2C, SMAD2, NEUROG2, SIM2, BAGE2, ZBTB46, ELL2, LINC03042, DST,
TRIM6, BAGE3, STRN, UBR5, GSK3B, OSBPL6, REEP1, EPHA5, RNF180, RORA, SGIP1, ALKBH1, RLIM, TMEM86A, CASC3, LY75, HUNK, NCOA3, RND2, ISOC2, CCDC85A, LINGO1, ETS2, SIX4, BAGE4,
TMEM260, EPB41L1, BAGE5, EDNRB, TSHZ2, MBD6, NCOA1, DDX3X, NRIP1, CAMK2G, SDC3, PHACTR2, SH3KBP1, XIAP, DCAF8, ANKRD52, DCP1A, STS, FRS2, CNNM1, ZFHX4, ERC1, NAP1L4, SLC35E1, RIC1,
MDM4, FOXN3, GDNF, OXSR1, GPCPD1, ATP8A1, DENND5B, BRWD3, NOVA1, SGCD, RFX7, KMT2D, PCDH7, LDLRAD4, CREBRF, C2orf69, SRSF3, GIGYF1, CSRNP3, RUNX1T1, AGPS, TGFBR1, SHISA7, TRPS1, GALNT10,
TNRC6C, LRATD1, DLGAP2, SNTB2, NFIA, CELF2, PDE4D, CADM2, NFIX, GRIN3A, ZDHHC3, PURB, RRP15, CDHR3, SPPL3, PACSIN1, QKI, LARP4B, CACNA1E, CCND1, NIPA1, SMG1, BCL11B, MTDH, ZNF516,
CCBE1, UBN2, SBNO1, DUSP19, TULP4, DCLK1, PAG1, ALPK3, PRTG, ZDHHC9, LIN28A, CREBZF, ONECUT2, SKI
